GO term: regulation of inhibitory synapse assembly
Species: Gallus gallus
Database: Gene Ontology annotations
Description: Any process that modulates the frequency, rate or extent of inhibitory synapse assembly.
Identifier: GO:1905702
Synonyms: regulation of inhibitory synapse formation
Parent terms: is a regulation of synapse assembly
Regulates: regulates inhibitory synapse assembly
Child terms with annotated genes: negative regulation of inhibitory synapse assembly (1); positive regulation of inhibitory synapse assembly (1)
Aspect: biological process
Evidence codes: IEA electronic annotation

Genes annotated directly (1):
- LHFPL4 (LHFPL tetraspan subfamily member 4): involved in, IEA

Further genes annotated to more specific terms (2):
- SEMA4D (semaphorin 4D)
- CBLN1 (cerebellin 1 precursor)
